Organism: Homo sapiens
Source: DisGeNET, curated associations
Class: Congenital Abnormality

Associated genes (5):
- IRF6 (interferon regulatory factor 6): score 0.40; GENOMICS_ENGLAND; 0 papers
- BMP4 (bone morphogenetic protein 4): score 0.37; GENOMICS_ENGLAND; 0 papers
- SUMO1 (small ubiquitin like modifier 1): score 0.34; GENOMICS_ENGLAND; 1 papers
- NECTIN1 (nectin cell adhesion molecule 1): score 0.32; GENOMICS_ENGLAND; 1 papers
- ARHGAP29 (Rho GTPase activating protein 29): score 0.31; GENOMICS_ENGLAND; 1 papers

Disease: Cleft Lip with or without Cleft Palate
UMLS: C0810364
